Organism: Mus musculus
Source: Mouse Genome Informatics, Mammalian Phenotype annotations of single-gene genotypes

Genes whose perturbation gives this phenotype (4):
- Hr (Hr, lysine demethylase and nuclear receptor corepressor): Hr<rh>/Hr<rh> PMID:2458328
- Twist2 (twist basic helix-loop-helix transcription factor 2): Twist2<tm1(cre)Dor>/Twist2<tm1(cre)Dor> PMID:20691403
- cl: cl/cl
- Hoxc13 (homeobox C13): Hoxc13<tm1Mrc>/Hoxc13<tm1Mrc> PMID:9420327; Hoxc13<tm2Mrc>/Hoxc13<tm2Mrc> PMID:9420327

Phenotype: loss of eyelid cilia
inability to retain the eyelashes
Identifier: MP:0000425
Synonyms: ciliary madarosis; loss of eyelashes; madarosis; milphosis
Parent terms: is a abnormal hair growth; is a abnormal eyelid cilium morphology
